GO term: regulation of CD8-positive, alpha-beta T cell proliferation
Species: Homo sapiens
Database: Gene Ontology annotations
Description: Any process that modulates the frequency, rate or extent of CD8-positive, alpha-beta T cell proliferation.
Identifier: GO:2000564
Parent terms: is a regulation of alpha-beta T cell proliferation; is a regulation of CD8-positive, alpha-beta T cell activation
Regulates: regulates CD8-positive, alpha-beta T cell proliferation
Child terms with annotated genes: negative regulation of CD8-positive, alpha-beta T cell proliferation (2); positive regulation of CD8-positive, alpha-beta T cell proliferation (3)
Aspect: biological process
Evidence codes: IEA electronic annotation; ISS sequence or structural similarity

Genes annotated directly (3):
- IRF1 (interferon regulatory factor 1): involved in, ISS; IEA
- MAPK8IP1 (mitogen-activated protein kinase 8 interacting protein 1): involved in, ISS; IEA
- SH3RF1 (SH3 domain containing ring finger 1): involved in, ISS

Further genes annotated to more specific terms (5):
HLA-A HLA-E SLC4A2 VSIR XCL1
